Curated Gene Ontology annotations of one organism
Evidence codes: ISS sequence or structural similarity

viral translational shunt (biological process, GO:0039704)
- L4 (Shutoff protein): involved in, ISS

Organism: Porcine adenovirus 3
